GO term: histone H3K9 deacetylase activity, NAD-dependent
Species: Aspergillus nidulans FGSC A4
Database: Gene Ontology annotations
Description: Catalysis of the reaction: histone H3 N6-acetyl-L-lysine (position 9) + NAD+ + H2O = histone H3 L-lysine (position 9) + 2''-O-acetyl-ADP-D-ribose + nicotinamide. This reaction transfers an acetyl group attached to a lysine residue in H3K9 to NAD, producing nicotinamide.
Identifier: GO:0046969
Synonyms: NAD-dependent H3-K9 histone deacetylase activity; NAD-dependent histone deacetylase activity (H3-K9 specific); NAD-dependent histone H3K9 deacetylase activity
Parent terms: is a histone deacetylase activity, NAD-dependent; is a histone H3K deacetylase activity
Aspect: molecular function
Evidence codes: IBA biological aspect of ancestor; IEA electronic annotation

Genes annotated directly (1):
- AN10449: enables, IBA; IEA
